Organism: Homo sapiens
Source: Harmonizome dataset PFOCR Pathway Figure Associations 2023
Set type: pathway

Genes (9):
KLRK1, DCT, HOXA9, ABCB5, STX17, HOXD12, AR, ASIP, KLRB1

Gene list: PMC3114846__F5
Gene-Disease Network Analysis Reveals Functional Modules in Mendelian, Complex and Environmental Diseases (Pathway Figure Optical Character Recognition, )
Study: PMC3114846
Link: https://pfocr.wikipathways.org/figures/PMC3114846__F5.html
